GO term: motile cilium assembly
Species: Drosophila melanogaster
Database: Gene Ontology annotations
Description: The aggregation, arrangement and bonding together of a set of components to form a motile cilium.
Identifier: GO:0044458
Parent terms: is a cilium assembly
Child terms with annotated genes: sperm flagellum assembly (35)
Aspect: biological process
Evidence codes: IBA biological aspect of ancestor; IMP mutant phenotype; ISS sequence or structural similarity

Genes annotated directly (13):
- CG4681 (uncharacterized protein): involved in, IMP PMID:37317646
- CG14017 (uncharacterized protein): involved in, ISS PMID:37317646
- CG14013 (uncharacterized protein): involved in, ISS PMID:37317646
- CG6191 (uncharacterized protein): involved in, IMP PMID:37317646
- CG3528 (uncharacterized protein): involved in, ISS PMID:37317646
- CG8138 (uncharacterized protein): involved in, IMP PMID:37317646
- CG10137 (uncharacterized protein): involved in, IMP PMID:37317646
- Rsph9 (Radial spoke head protein 9): involved in, IBA
- Dnaaf3 (Dynein axonemal assembly factor 3): involved in, IBA
- CG6664 (uncharacterized protein): involved in, IMP PMID:37317646
- hmw (hemingway): involved in, IMP PMID:24554765
- Cep135 (Centrosomal protein 135kDa): involved in, IMP PMID:37317646
- Zmynd10 (Zinc finger MYND-type containing 10): involved in, IMP PMID:23891471; IBA

Further genes annotated to more specific terms (32):
alphaTub84D, unc, CG17687, SAK, Mst84Da, Mst84Dc, Fmr1, ana1, CG17118, Mst84Db, TTLL1B, Klp59D, CG34297, dila, CG13032, Bug22, CG6980, Dhc36C, B9d2, tctn, CG16719, Dnah3, Dhc62B, CG12395, CG30275,
CG30268, nsr, Mst84Dd, Cby, asl, orb2, TTLL1A
